GO term: myelination
Species: Rattus norvegicus
Database: Gene Ontology annotations
Description: The process in which myelin sheaths are formed and maintained around neurons. Oligodendrocytes in the brain and spinal cord and Schwann cells in the peripheral nervous system wrap axons with compact layers of their plasma membrane. Adjacent myelin segments are separated by a non-myelinated stretch of axon called a node of Ranvier.
Identifier: GO:0042552
Parent terms: is a axon ensheathment
Child terms with annotated genes: central nervous system myelination (33); myelination in peripheral nervous system (33); myelin assembly (29); myelin maintenance (18)
Aspect: biological process
Evidence codes: IBA biological aspect of ancestor; IDA direct assay; IEA electronic annotation; IEP expression pattern; IMP mutant phenotype; IPI physical interaction; ISO sequence orthology; ISS sequence or structural similarity; NAS non-traceable author statement; TAS traceable author statement

Genes annotated directly (32):
- Amigo1 (adhesion molecule with Ig like domain 1): involved in, IEP PMID:12629050
- Bcas1 (brain enriched myelin associated protein 1): involved in, ISS; IBA; ISO
- Cldn5 (claudin 5): involved in, IPI with Mpdz PMID:12403818
- Cmtm8 (CKLF-like MARVEL transmembrane domain containing 8): involved in, IBA
- Cntnap1 (contactin associated protein 1): involved in, TAS PMID:10624965; IBA; ISO
- Dhh (desert hedgehog signaling molecule): involved in, IEP PMID:11746771; NAS PMID:11746771
- Eif2b2 (eukaryotic translation initiation factor 2B subunit beta): involved in, ISS; ISO
- Eif2b4 (eukaryotic translation initiation factor 2B subunit delta): involved in, ISS; ISO
- Erbb2 (erb-b2 receptor tyrosine kinase 2): acts upstream of or within, ISO | involved in, ISO
- Gal3st1 (galactose-3-O-sulfotransferase 1): acts upstream of or within, ISO | involved in, IBA
- Lpar1 (lysophosphatidic acid receptor 1): involved in, IEP PMID:10384882
- Mal (mal, T-cell differentiation protein): involved in, IDA PMID:7643216; IBA; IEA; ISO
- Mal2 (mal, T-cell differentiation protein 2): involved in, IBA
- Mbp (myelin basic protein): acts upstream of or within, ISO | involved in, IMP PMID:15869936
- Megf10 (multiple EGF-like domains 10): involved in, NAS PMID:8642059
- Mpdz (multiple PDZ domain crumbs cell polarity complex component): involved in, IPI with Cldn5 PMID:12403818
- Mpz (myelin protein zero): acts upstream of or within, ISO | involved in, ISS; IBA; ISO
- Nfasc (neurofascin): involved in, IEP PMID:16652168; IEA
- Ntf3 (neurotrophin 3): involved in, IDA PMID:15139015
- Olig2 (oligodendrocyte transcription factor 2): acts upstream of or within, ISO | involved in, IEA
- Pals1 (protein associated with LIN7 1, MAGUK p55 family member): involved in, IEA
- Pllp (plasmolipin): involved in, IEP PMID:8714710; IBA
- Plp1 (proteolipid protein 1): acts upstream of or within, ISO | involved in, IMP PMID:3476944
- Pmp22 (peripheral myelin protein 22): acts upstream of or within, ISO | involved in, IDA PMID:11456309; IMP PMID:11456309
- Rab40c (Rab40c, member RAS oncogene family): involved in, NAS PMID:15160388
- Scd2 (stearoyl-Coenzyme A desaturase 2): involved in, IEP PMID:9751207
- Scn2a (sodium voltage-gated channel alpha subunit 2): involved in, IEP PMID:16652168
- Scn8a (sodium voltage-gated channel alpha subunit 8): involved in, IEP PMID:16652168
- Serinc5 (serine incorporator 5): acts upstream of or within, ISO | involved in, IEP PMID:9326262
- Tgfb1 (transforming growth factor, beta 1): involved in, IMP PMID:14648590
- Ugt8 (UDP glycosyltransferase 8): involved in, TAS PMID:7521399; IEA
- Zfp24 (zinc finger protein 24): involved in, ISS; ISO

Genes annotated directly: acts upstream of or within, ISO (35):
Nab1, Pou3f1, Egr2, Hexa, Xk, Mir138-1, Mir24-1, Gjc3, Kel, Psap, Galc, Large1, Gnpat, Mir138-2, Nab2, Mir34a, Hexb, Mir146b, Pomgnt1, Myo5a, Mir100, Jam3, Tspan2, Mir23b, Mir30a,
Mir27b, Qki, Mir195, Mir24-2, Mir140, Lgi4, Mir204, Tsc1, Afg3l2, Atrn

Genes annotated directly: involved in, ISS; IEA; ISO (4):
- Tmem163 (transmembrane protein 163)
- Slc8a3 (solute carrier family 8 member A3)
- Eif2b5 (eukaryotic translation initiation factor 2B subunit epsilon)
- Tnfrsf21 (TNF receptor superfamily member 21)

Genes annotated directly: involved in, ISO (12):
- Cntnap2 (contactin associated protein 2)
- Grb2 (growth factor receptor bound protein 2)
- Mapk1 (mitogen activated protein kinase 1)
- Raf1 (Raf-1 proto-oncogene, serine/threonine kinase)
- Nrg1 (neuregulin 1)
- Mapk3 (mitogen activated protein kinase 3)
- Hras (HRas proto-oncogene, GTPase)
- Erbb3 (erb-b2 receptor tyrosine kinase 3)
- Selenoi (selenoprotein I)
- Map2k2 (mitogen activated protein kinase kinase 2)
- Hycc1 (hyccin PI4KA lipid kinase complex subunit 1)
- Adgrg1 (adhesion G protein-coupled receptor G1)

Genes annotated directly: involved in, IEA; ISO (6):
Acer3 Adgrg6 Cntn1 Mag Map2k1 Sos1

Further genes annotated to more specific terms (66):
- Ilk (integrin-linked kinase)
- Ccdc39 (coiled-coil domain 39 molecular ruler complex subunit)
- Tppp (tubulin polymerization promoting protein)
- Sirt2 (sirtuin 2)
- Ank2 (ankyrin 2)
- Fgfr3 (fibroblast growth factor receptor 3)
- Cnp (2',3'-cyclic nucleotide 3' phosphodiesterase)
- Slc25a46 (solute carrier family 25, member 46)
- Ncstn (nicastrin)
- Myrf (myelin regulatory factor)
- Pi4ka (phosphatidylinositol 4-kinase alpha)
- Nf1 (neurofibromin 1)
- B4galt6 (beta-1,4-galactosyltransferase 6)
- Ntrk3 (neurotrophic receptor tyrosine kinase 3)
- Myoc (myocilin)
- Kcnj10 (potassium inwardly-rectifying channel, subfamily J, member 10)
- Ski (Ski proto-oncogene)
- Pard3 (par-3 family cell polarity regulator)
- Cfh (complement factor H)
- B4galt5 (beta-1,4-galactosyltransferase 5)
- Degs1 (delta(4)-desaturase, sphingolipid 1)
- Mios (meiosis regulator for oocyte development)
- Pou3f2 (POU class 3 homeobox 2)
- Sox10 (SRY-box transcription factor 10)
- Cxcr4 (C-X-C motif chemokine receptor 4)
- Fa2h (fatty acid 2-hydroxylase)
- Pten (phosphatase and tensin homolog)
- Mobp (myelin-associated oligodendrocyte basic protein)
- Dicer1 (dicer 1 ribonuclease III)
- Cadm4 (cell adhesion molecule 4)
- Hes5 (hes family bHLH transcription factor 5)
- Ntrk2 (neurotrophic receptor tyrosine kinase 2)
- Epb41l3 (erythrocyte membrane protein band 4.1-like 3)
- Cd9 (CD9 molecule)
- Plec (plectin)
- Tenm4 (teneurin transmembrane protein 4)
- Itgb4 (integrin subunit beta 4)
- Ncmap (noncompact myelin associated protein)
- Ulk4 (unc-51 like kinase 4)
- Dag1 (dystroglycan 1)
- Col6a1 (collagen type VI alpha 1 chain)
- Tlr2 (toll-like receptor 2)
- Adam22 (ADAM metallopeptidase domain 22)
- Abca2 (ATP binding cassette subfamily A member 2)
- Akt2 (AKT serine/threonine kinase 2)
- Akt1 (AKT serine/threonine kinase 1)
- Id4 (inhibitor of DNA binding 4)
- Abcd2 (ATP binding cassette subfamily D member 2)
- Arhgef10 (Rho guanine nucleotide exchange factor 10)
- Pikfyve (phosphoinositide kinase, FYVE-type zinc finger containing)
- Fig4 (FIG4 phosphoinositide 5-phosphatase)
- Enpp1 (ectonucleotide pyrophosphatase/phosphodiesterase 1)
- Ercc2 (ERCC excision repair 2, TFIIH core complex helicase subunit)
- Ndrg1 (N-myc downstream regulated 1)
- Ckap5 (cytoskeleton associated protein 5)
- Sh3tc2 (SH3 domain and tetratricopeptide repeats 2)
- Gpm6b (glycoprotein m6b)
- Cntn2 (contactin 2)
- Aspa (aspartoacylase)
- Sod1 (superoxide dismutase 1)
- Nkx6-2 (NK6 homeobox 2)
- Mtmr2 (myotubularin related protein 2)
- Abcd1 (ATP binding cassette subfamily D member 1)
- Prx (periaxin)
- Clu (clusterin)
- Gpc1 (glypican 1)
